sister chromatid cohesion
Xenopus tropicalis, Gene Ontology annotations

The cell cycle process in which the sister chromatids of a replicated chromosome become tethered to each other.

Identifier: GO:0007062
Synonyms: cohesion-mediated DNA tethering
Parent terms: is a cell cycle process; is a chromosome organization
Child terms with annotated genes: mitotic sister chromatid cohesion (13); establishment of sister chromatid cohesion (3); maintenance of sister chromatid cohesion (2); meiotic sister chromatid cohesion (9); centromeric sister chromatid cohesion (8)
Aspect: biological process
Evidence codes: IBA biological aspect of ancestor; IEA electronic annotation; ISS sequence or structural similarity

Genes annotated directly (3):
- mcmbp (minichromosome maintenance complex binding protein): acts upstream of or within, ISS
- rec8 (REC8 meiotic recombination protein): acts upstream of or within, IEA
- stag1 (STAG1 cohesin complex component): acts upstream of or within, IEA

Genes annotated directly: acts upstream of or within, IEA | involved in, IBA (6):
- smc1a (structural maintenance of chromosomes 1A)
- stag2 (STAG2 cohesin complex component)
- rad21 (RAD21 cohesin complex component)
- LOC100486631 (cohesin subunit SA-2)
- smc1b (structural maintenance of chromosomes 1B)
- stag3 (STAG3 cohesin complex component)

Further genes annotated to more specific terms (20):
naa50, pds5a, dscc1, esco1, bub1b, cdca5, ppp2r5c, chtf8, sgo1, meikin, esco2, pds5b, bub1, sgo2, mau2, ddx11, ppp2r1b, smc3, nipbl, ppp2r1a
